Structure: hindlimb epidermis
Species: Mus musculus
Database: Alliance of Genome Resources curated wild-type expression
Identifier: EMAPA:32636
Parent terms: is a hindlimb skin; part of limb epidermis
Child terms with annotated genes: foot epidermis (9)
Aspect: anatomical structure

Genes expressed here (3):
- Adamts15 (ADAM metallopeptidase with thrombospondin type 1 motif 15): (TS23, immunohistochemistry) PMID:24220035
- Hoxc10 (homeobox C10): (TS22, RNA in situ) PMID:9510030
- Hoxc11 (homeobox C11): (TS22, RNA in situ) PMID:9510030

Further genes annotated to more specific terms (9):
- Atp1a1 (ATPase, Na+/K+ transporting, alpha 1 polypeptide)
- Bmp7 (bone morphogenetic protein 7)
- Cdh2 (cadherin 2)
- Ecm1 (extracellular matrix protein 1)
- Fzd6 (frizzled class receptor 6)
- Gdf10 (growth differentiation factor 10)
- Ppp1r1a (protein phosphatase 1, regulatory inhibitor subunit 1A)
- Shc4 (SHC (Src homology 2 domain containing) family, member 4)
- Zfhx4 (zinc finger homeodomain 4)
